transcription factor TFIIE complex
Homo sapiens, Gene Ontology annotations

A transcription factor which in humans consists of a complex of two alpha and two beta chains. Recruits TFIIH to the initiation complex and helps activate both RNA polymerase II and TFIIH.

Identifier: GO:0005673
Parent terms: is a RNA polymerase II transcription regulator complex; part of RNA polymerase II, holoenzyme
Aspect: cellular component
Evidence codes: IBA biological aspect of ancestor; IEA electronic annotation; IPI physical interaction

Genes annotated directly (2):
- GTF2E1 (general transcription factor IIE subunit 1): part of, IPI PMID:27639436; IBA
- GTF2E2 (general transcription factor IIE subunit 2): part of, IPI PMID:27639436; IEA; IBA
